DrugBank Drug Targets
Organism: Homo sapiens
Source: Harmonizome
Sets of proteins targeted by drugs by manual literature curation

GSTM2 (S-METHYL-GLUTATHIONE)
TYMS (6-ETHYL-5-PHENYLPYRIMIDINE-2,4-DIAMINE; An aminopyrimidine that has formula C12H14N4. (Chemical Entities of Biological Interest Ontology, CHEBI_41670))
COMTD1 (Sinapoyl Coenzyme A)
MAPK10 (N-cyclohexyl-4-imidazo[1,2-a]pyridin-3-yl-N-methylpyrimidin-2-amine; An aminopyrimidine that is N-cyclohexyl-N-methylpyrimidin-2-amine in which the pyrimidine ring is substituted at position 4 by an imidazo[1,2-a]pyridin-3-yl group. It is an inhibitor of interleukin-1 receptor-associated kinase 4 (IRAK-4; EC 2.7.11.1). (Chemical Entities of Biological Interest Ontology, CHEBI_78508))
PKIA, PRKACA, ROCK1, ROCK2 ((R)-TRANS-4-(1-AMINOETHYL)-N-(4-PYRIDYL) CYCLOHEXANECARBOXAMIDE)
DPP4 ((3R,4R)-4-(pyrrolidin-1-ylcarbonyl)-1-(quinoxalin-2-ylcarbonyl)pyrrolidin-3-amine)
MAPK10 (4-{[5-chloro-4-(1H-indol-3-yl)pyrimidin-2-yl]amino}-N-ethylpiperidine-1-carboxamide)
PRSS1 ((2s,4r)-1-Acetyl-N-[(1s)-4-[(Aminoiminomethyl)Amino]-1-(2-Benzothiazolylcarbonyl)Butyl]-4-Hydroxy-2-Pyrrolidinecarboxamide; A pyrrolidinecarboxamide that has formula C20H26N6O4S. (Chemical Entities of Biological Interest Ontology, CHEBI_40491))
MET (N-(3-chlorophenyl)-N-methyl-2-oxo-3-[(3,4,5-trimethyl-1H-pyrrol-2-yl)methyl]-2H-indole-5-sulfonamide)
DAPK3 (4-(6-{[(1R)-1-(hydroxymethyl)propyl]amino}imidazo[1,2-b]pyridazin-3-yl)benzoic acid)
CAPN1 (N-[N-[1-Hydroxycarboxyethyl-Carbonyl]Leucylamino-Butyl]-Guanidine; An epoxy monocarboxylic acid that has formula C15H27N5O5. (Chemical Entities of Biological Interest Ontology, CHEBI_30270))
HBA1, HBB (2-{4-[(3,5-DIMETHYLANILINO)-CARBONYL-METHYL]-PHENOXY}-2-METHYLPROPIONIC ACID)
TGFBR1 (N-1H-indazol-5-yl-2-(6-methylpyridin-2-yl)quinazolin-4-amine)
ATP2A1 (2,5-DI-(TERT-BUTYL)-1,4,BENZOHYDROQUINONE)
DPP4 ((1S,3S,5S)-2-{(2S)-2-amino-2-[(1R,3S,5R,7S)-3-hydroxytricyclo[3.3.1.1~3,7~]dec-1-yl]acetyl}-2-azabicyclo[3.1.0]hexane-3-carbonitrile)
ACHE ((9S)-9-[(8-AMMONIOOCTYL)AMINO]-1,2,3,4,9,10-HEXAHYDROACRIDINIUM)
APRT, HPRT1, UCKL1 (Alpha-Phosphoribosylpyrophosphoric Acid)
ESR1, NCOA2 (4-(6-HYDROXY-1H-INDAZOL-3-YL)BENZENE-1,3-DIOL)
NOS1, NOS3 (S-Ethyl-N-Phenyl-Isothiourea)
HDAC8, PPIF (7-AMINO-4-METHYL-CHROMEN-2-ONE)
HSP90AA1 (N-[4-(AMINOSULFONYL)BENZYL]-5-(5-CHLORO-2,4-DIHYDROXYPHENYL)-1H-PYRAZOLE-4-CARBOXAMIDE)
ME2 (Alpha-Ketomalonic Acid)
FNTA, FNTB (ALPHA-HYDROXYFARNESYLPHOSPHONIC ACID)
APCS (Methyl 4,6-O-[(1r)-1-Carboxyethylidene]-Beta-D-Galactopyranoside)
BCAT2, KYAT1 (Pyridoxamine-5'-Phosphate)
PRKACA ((2S)-1-(6H-INDOL-3-YL)-3-{[5-(7H-PYRAZOLO[3,4-C]PYRIDIN-5-YL)PYRIDIN-3-YL]OXY}PROPAN-2-AMINE)
PNP (Ribose-1-Phosphate)
AURKA (1-(3-chlorophenyl)-3-{5-[2-(thieno[3,2-d]pyrimidin-4-ylamino)ethyl]-1,3-thiazol-2-yl}urea)
CPA1 (O-(((1R)-((N-(PHENYL-METHOXY-CARBONYL)-ALANYL)-AMINO)METHYL)HYDROXYPHOSPHINYL)3-L-PHENYLLACTATE)
AKR1B1 (3-[5-(3-nitrophenyl)thiophen-2-yl]propanoic acid)
